Organism: Gallus gallus
Source: Gene Ontology annotations
Aspect: biological process
Evidence codes: IBA biological aspect of ancestor; IEA electronic annotation; ISS sequence or structural similarity

Genes annotated directly (5):
- AQP1 (aquaporin 1): involved in, IEA
- AQP11 (aquaporin 11): involved in, IBA; IEA
- AQP12A (aquaporin 12A): involved in, IBA
- AQP4 (aquaporin 4): involved in, IEA
- SCT (secretin): involved in, ISS

GO term: intracellular water homeostasis
A homeostatic process involved in the maintenance of a steady state level of water within a cell.
Identifier: GO:0009992
Synonyms: cellular water homeostasis
Parent terms: is a cell volume homeostasis; is a intracellular chemical homeostasis
